GeneRIF Biological Term Annotations
Organism: Homo sapiens
Source: Harmonizome
Statements describing functions of genes distilled from biomedical publications

BMP1, BMP6, BMP7, JAK2, NFE2, PML (prefibrotic)
ALKBH2, ALKBH3 (abh3)
CTNNB1, MAP2K1, VEGFC (mir1826)
MYBBP1A, TP53 (p53p300)
CD14, EPB41L2, TLR2, TLR4 (pepg)
CSAD, PAEP (gdc)
MCEE, MMAB (methylmalonyl)
CD34, EGFL7, MIR126 (mirna126)
COL1A1, ESR1 (calcaneus)
ICOS, PDCD1 (sicos)
CDKN2A, TP53 (schneiderian)
ACKR1, FUT1, FUT2, IL6, NOS2, RHD (serologically)
PTPN2, RAPGEF1 (pc3g)
GRK2, PDGFRB (seryl)
ABCC2, CX3CR1, DRD2, FGFR1 (continuation)
APEX1, FOXK2, MPG, SMUG1, UNG (deaminated)
AGR2, BNC2, DOK7, TMEFF2 (bloodbased)
IL10, TNFSF10 (monensin)
INS, MYH15, MYH7B, NUMA1 (birds)
CSTB, JAK2, MAPT, TP53 (ptm; The process of covalently altering one or more amino acids in a protein after the protein has been completely translated and released from the ribosome. (Gene Ontology, GO_0043687))
IL6, MMP9, NFKB1, TP53 (azacitidine)
CXCL12, CXCR4, NEWENTRY, PLXNC1, SEMA7A (bridged)
AHSG, GHRL, TNFRSF11B (euthyroidism)
APP, SLC22A7 (benzoic)
ICAM1, NOD2 (e469)
CCNT2, PKN1 (t2a)
CCL2, MAPK1, VEGFA (mgo)
CD22, PTPRC (sias)
ITGA2, ITGA2B, ITGB3, MAPK8 (glanzmann)
NPR2, TRPV4 (maroteaux)
